zinc ion import into Golgi lumen
Aspergillus nidulans FGSC A4, Gene Ontology annotations

The directed import of zinc(2+) from the cytosol across the Golgi membrane into the Golgi lumen.

Identifier: GO:1904257
Synonyms: cytosol to Golgi apparatus zinc transport; zinc II ion import across Golgi membrane; zinc ion import across Golgi membrane; zinc ion import into Golgi apparatus; zinc(2+) import across Golgi membrane
Parent terms: is a zinc ion import into organelle; is a cytosol to Golgi apparatus transport
Aspect: biological process
Evidence codes: IBA biological aspect of ancestor

Genes annotated directly (2):
- ANIA_01076 (Zn(2+) transporter ZRG17): involved in, IBA
- ANIA_05347 (metal cation transporter MSC2): involved in, IBA
